NR0B1
Homo sapiens, Harmonizome dataset Pathway Commons Protein-Protein Interactions

nuclear receptor subfamily 0, group B, member 1. This gene encodes a protein that contains a DNA-binding domain. The encoded protein acts as a dominant-negative regulator of transcription which is mediated by the retinoic acid receptor. This protein also functions as an anti-testis gene by acting antagonistically to Sry. Mutations in this gene result in both X-linked congenital adrenal hypoplasia and hypogonadotropic hypogonadism. [provided by RefSeq, Jul 2008] (NCBI Entrez Gene Database, 190)

Link: http://www.ncbi.nlm.nih.gov/gene/190
Set type: interacting protein
Association: protein-protein associations from low-throughput or high-throughput protein-protein interaction data
Measurement: association by data aggregation

Genes (17):
COPS2, NRIP1, NR5A1, RORA, SNW1, PGR, RNF31, POU5F1, PPARG, UBC, ESR1, NR3C1, ESR2, AR, SREBF1, ESRRG, ESRRA
